regulation of neutrophil chemotaxis
Homo sapiens, Harmonizome dataset GO Biological Process Annotations

Any process that modulates the frequency, rate, or extent of neutrophil chemotaxis. Neutrophil chemotaxis is the directed movement of a neutrophil cell, the most numerous polymorphonuclear leukocyte found in the blood, in response to an external stimulus, usually an infection or wounding. (Gene Ontology, GO_0090022)

Link: http://amigo.geneontology.org/amigo/term/GO:0090022
Set type: biological process
Association: gene-biological process associations from curated gene annotations
Measurement: association by literature curation

Genes (24):
C1QBP, C3AR1, C5AR2, CAMK1D, CCL19, CCL21, CCR7, CD74, CXCL8, CXCR2, EDN1, EDNRA, IL23A, JAM3, LBP, MPP1, NCKAP1L, NOD2, RAC1, RAC2, SLIT2, THBS4, TIRAP, XCL1
